Familial multiple nevi flammei
Homo sapiens, Orphanet rare diseases and associated genes

Familial multiple nevi flammei is a rare, genetic capillary malformation disorder characterized by dark red to purple birthmarks which manifest as flat, sharply circumscribed cutaneous lesions, typically situated in the head and neck region, in various members of a single family. The lesions grow proportionally with the individual, change in color and often thicken with age.

Identifier: ORPHA:624
Parent terms: is a Syndromic port-wine capillary malformation; is a Genetic skin vascular disorder; is a Rare genetic capillary malformation; is a Skin vascular disease; is a Rare capillary malformation

Associated genes (1):
- GNAQ (G protein subunit alpha q): disease-causing somatic mutation(s), PMID:23656586
